Transcription factor: Trim28 (tripartite motif-containing 28)
Species: Mus musculus
Database: TransmiR v3, ChIP-seq

Level 1: binding at a predicted promoter (133):
mmu-mir-12197, mmu-mir-3472, mmu-mir-138-2, mmu-mir-1271, mmu-mir-5627, mmu-mir-1946b, mmu-mir-1945, mmu-mir-7229, mmu-mir-8109, mmu-mir-6241, mmu-mir-1942, mmu-mir-378c, mmu-mir-6516, mmu-mir-7067, mmu-mir-5119, mmu-mir-1956, mmu-mir-7020, mmu-mir-5103, mmu-mir-7649, mmu-mir-8105, mmu-let-7j, mmu-mir-6369, mmu-mir-8114, mmu-mir-434, mmu-mir-297a-1,
mmu-mir-6364, mmu-mir-486a, mmu-mir-675, mmu-mir-6236, mmu-mir-6392, mmu-mir-7673, mmu-mir-695, mmu-mir-8120, mmu-mir-6899, mmu-mir-760, mmu-mir-7212, mmu-mir-7073, mmu-mir-701, mmu-mir-378d, mmu-mir-6993, mmu-mir-182, mmu-mir-96, mmu-mir-12193, mmu-mir-5121, mmu-mir-9769, mmu-mir-101c, mmu-mir-15a, mmu-mir-682, mmu-mir-713, mmu-mir-6929,
mmu-mir-6345, mmu-mir-132, mmu-mir-7218, mmu-mir-6943, mmu-mir-16-1, mmu-mir-183, mmu-mir-124-3, mmu-mir-24-1, mmu-mir-7065, mmu-mir-194-2, mmu-mir-5104b, mmu-mir-7053, mmu-mir-3473d, mmu-mir-3086, mmu-mir-6970, mmu-mir-483, mmu-mir-742, mmu-mir-212, mmu-mir-12188, mmu-mir-365-1, mmu-mir-7005, mmu-mir-12191, mmu-mir-21a, mmu-mir-1191b, mmu-mir-7034,
mmu-mir-7237, mmu-mir-27b, mmu-mir-146b, mmu-mir-7012, mmu-mir-9b-3, mmu-mir-6926, mmu-mir-592, mmu-mir-484, mmu-mir-6971, mmu-mir-7687, mmu-mir-7671, mmu-mir-5621, mmu-mir-12194, mmu-mir-504, mmu-mir-5124a, mmu-mir-12180, mmu-mir-684-2, mmu-mir-342, mmu-mir-12196, mmu-mir-6902, mmu-mir-883a, mmu-mir-26b, mmu-mir-762, mmu-mir-3099, mmu-mir-8117,
mmu-mir-23b, mmu-mir-136, mmu-mir-192, mmu-mir-688, mmu-mir-12206, mmu-mir-1970b, mmu-mir-92b, mmu-mir-6546, mmu-mir-7079, mmu-mir-12202, mmu-mir-3471-1, mmu-mir-9768, mmu-mir-9718, mmu-mir-5112, mmu-mir-497b, mmu-mir-3473c, mmu-mir-7055, mmu-mir-204, mmu-mir-1970c, mmu-mir-219c, mmu-mir-330, mmu-mir-5136, mmu-mir-5135, mmu-mir-193b, mmu-mir-7217,
mmu-mir-3059, mmu-mir-5620, mmu-mir-6936, mmu-mir-5615-1, mmu-mir-7004, mmu-mir-6904, mmu-mir-432, mmu-mir-6924

Level 2: binding at a promoter supported by high-throughput data (249):
mmu-mir-6967-2 mmu-mir-3060 mmu-mir-7078 mmu-mir-466q mmu-mir-32 mmu-mir-7672 mmu-let-7g mmu-mir-7008 mmu-mir-1291 mmu-mir-7219 mmu-mir-6986 mmu-mir-7042 mmu-mir-3535 mmu-mir-8098 mmu-mir-6900 mmu-mir-7675 mmu-mir-6359 mmu-mir-7013 mmu-mir-8093 mmu-mir-1958 mmu-mir-1898 mmu-mir-103-1 mmu-mir-702 mmu-mir-1960 mmu-mir-5617
mmu-mir-20a mmu-mir-3077 mmu-mir-6925 mmu-mir-151 mmu-mir-3618 mmu-mir-6979 mmu-mir-7063 mmu-mir-7019 mmu-mir-7037 mmu-mir-5107 mmu-mir-7061 mmu-mir-191 mmu-mir-1967 mmu-mir-7026 mmu-mir-30e mmu-mir-6990 mmu-mir-6916 mmu-mir-5709 mmu-mir-692-3 mmu-mir-7069 mmu-mir-6977 mmu-mir-6975 mmu-mir-326 mmu-mir-19a mmu-mir-598
mmu-let-7f-1 mmu-mir-6956 mmu-mir-1938 mmu-mir-6984 mmu-mir-425 mmu-mir-207 mmu-mir-7666 mmu-mir-6966 mmu-mir-1948 mmu-mir-31 mmu-mir-2861 mmu-mir-6901 mmu-mir-5619 mmu-mir-8108 mmu-mir-7669 mmu-mir-1983 mmu-mir-8106 mmu-mir-6999 mmu-mir-7077 mmu-mir-5710 mmu-mir-1893 mmu-mir-1930 mmu-mir-350 mmu-mir-7a-1 mmu-mir-7090
mmu-mir-6947 mmu-mir-5106 mmu-mir-26a-2 mmu-mir-7652 mmu-mir-6914 mmu-mir-7052 mmu-mir-719 mmu-mir-698 mmu-let-7a-1 mmu-mir-697 mmu-mir-505 mmu-mir-7074 mmu-mir-1306 mmu-mir-1839 mmu-mir-7659 mmu-mir-3064 mmu-mir-345 mmu-mir-664 mmu-mir-6988 mmu-mir-3076 mmu-mir-546 mmu-mir-7682 mmu-mir-6959 mmu-mir-18a mmu-mir-6997
mmu-mir-7015 mmu-mir-3569 mmu-mir-7648 mmu-mir-6905 mmu-mir-3473e mmu-mir-219b mmu-mir-3062 mmu-mir-6994 mmu-mir-7060 mmu-mir-1931 mmu-mir-7075 mmu-mir-6374 mmu-mir-1936 mmu-mir-5122 mmu-mir-3068 mmu-mir-3098 mmu-mir-8097 mmu-mir-3960 mmu-mir-6898 mmu-mir-6371 mmu-mir-3084-2 mmu-mir-7081 mmu-mir-6920 mmu-mir-7024 mmu-mir-6541
mmu-mir-3473f mmu-mir-92a-1 mmu-mir-6907 mmu-mir-30d mmu-mir-5130 mmu-mir-704 mmu-mir-30c-2 mmu-mir-3084-1 mmu-mir-1191a mmu-mir-1947 mmu-mir-491 mmu-mir-7051 mmu-mir-709 mmu-mir-744 mmu-mir-3058 mmu-mir-5128 mmu-mir-7033 mmu-mir-128-1 mmu-mir-1966 mmu-mir-8092 mmu-mir-6418 mmu-mir-25 mmu-mir-331 mmu-mir-6909 mmu-mir-106b
mmu-mir-7663 mmu-mir-721 mmu-mir-6976 mmu-mir-30c-1 mmu-mir-1190 mmu-mir-7009 mmu-mir-3082 mmu-mir-5623 mmu-mir-7016 mmu-mir-7071 mmu-mir-7238 mmu-mir-7655 mmu-mir-7036a mmu-mir-687 mmu-mir-692-1 mmu-mir-5618 mmu-mir-3061 mmu-mir-7046 mmu-mir-1981 mmu-mir-7082 mmu-mir-6967-1 mmu-mir-686 mmu-mir-29b-2 mmu-mir-7021 mmu-mir-7038
mmu-mir-5624 mmu-mir-6958 mmu-mir-1902 mmu-mir-7059 mmu-mir-7068 mmu-mir-8112 mmu-mir-7041 mmu-mir-6952 mmu-mir-5131 mmu-mir-6912 mmu-mir-6400 mmu-mir-692-2 mmu-mir-8090 mmu-mir-30a mmu-mir-93 mmu-mir-423 mmu-mir-19b-1 mmu-mir-7650 mmu-mir-7231 mmu-mir-7036b mmu-mir-7115 mmu-mir-6945 mmu-mir-6399 mmu-mir-3473g mmu-mir-761
mmu-mir-694 mmu-mir-5125 mmu-mir-17 mmu-mir-186 mmu-mir-6962 mmu-mir-8102 mmu-mir-7646 mmu-mir-1192 mmu-mir-7000 mmu-mir-6942 mmu-mir-210 mmu-mir-320 mmu-mir-6968 mmu-mir-1950 mmu-mir-335 mmu-mir-6998 mmu-mir-6937 mmu-let-7i mmu-mir-7651 mmu-mir-199a-1 mmu-mir-7027 mmu-mir-8094 mmu-mir-1962 mmu-mir-6915 mmu-mir-6948
mmu-mir-5616 mmu-mir-6964 mmu-mir-28a mmu-mir-3063 mmu-mir-6951 mmu-mir-7578 mmu-mir-3087 mmu-let-7d mmu-mir-1957a mmu-mir-7028 mmu-mir-1982 mmu-mir-1892 mmu-mir-707 mmu-mir-1929 mmu-mir-6955 mmu-mir-1951 mmu-mir-877 mmu-mir-193a mmu-mir-3066 mmu-mir-1934 mmu-mir-29c mmu-mir-6996 mmu-mir-5098 mmu-mir-103-2
